Organism: Homo sapiens
Source: miEAA, miRPathDB GO Biological process mature

microRNAs (1):
- hsa-miR-1-3p

microRNA set: taurine transport
